Organism: Homo sapiens
Source: Harmonizome dataset Reactome Pathways 2024
Set type: pathway
Association: protein-pathway associations from curated pathways
Measurement: association by literature curation

Genes (15):
CREBBP, EP300, IFIH1, IFNB1, IKBKE, IRF3, IRF7, MAVS, RIGI, RNF135, SIKE1, TBK1, TRAF3, TRIM25, TRIM4

Gene set: TRAF3-dependent IRF activation pathway
Link: https://reactome.org/PathwayBrowser/#/R-HSA-918233
